Organism: Homo sapiens
Source: Harmonizome dataset Pathway Commons Protein-Protein Interactions
Set type: interacting protein
Association: protein-protein associations from low-throughput or high-throughput protein-protein interaction data
Measurement: association by data aggregation

Genes (40):
- APP (amyloid beta precursor protein)
- ATF7IP (activating transcription factor 7 interacting protein)
- ATF7IP2 (activating transcription factor 7 interacting protein 2)
- ATXN1L (ataxin 1 like)
- CBX4 (chromobox 4)
- CBX5 (chromobox 5)
- CHAF1A (chromatin assembly factor 1 subunit A)
- CXCL10 (C-X-C motif chemokine ligand 10)
- ECT2 (epithelial cell transforming 2)
- H3C2 (H3 clustered histone 2)
- HDAC1 (histone deacetylase 1)
- HDAC2 (histone deacetylase 2)
- HDAC3 (histone deacetylase 3)
- HIPK3 (homeodomain interacting protein kinase 3)
- HTT (huntingtin)
- NRF1 (nuclear respiratory factor 1)
- OASL (2'-5'-oligoadenylate synthetase like)
- PCNA (proliferating cell nuclear antigen)
- PIAS1 (protein inhibitor of activated STAT 1)
- PIAS2 (protein inhibitor of activated STAT 2)
- PIAS3 (protein inhibitor of activated STAT 3)
- PML (PML nuclear body scaffold)
- PRAM1 (PML-RARA regulated adaptor molecule 1)
- RARA (retinoic acid receptor alpha)
- RNF2 (ring finger protein 2)
- SETDB1 (SET domain bifurcated histone lysine methyltransferase 1)
- SLC1A2 (solute carrier family 1 member 2)
- SMAD1 (SMAD family member 1)
- SMAD3 (SMAD family member 3)
- SMAD5 (SMAD family member 5)
- SMAD7 (SMAD family member 7)
- SMAD9 (SMAD family member 9)
- STAT1 (signal transducer and activator of transcription 1)
- SUMO1 (small ubiquitin like modifier 1)
- SUMO2 (small ubiquitin like modifier 2)
- SUV39H1 (SUV39H1 histone lysine methyltransferase)
- TENM1 (teneurin transmembrane protein 1)
- TRMT13 (tRNA methyltransferase 13)
- UBC (ubiquitin C)
- ZNF512B (zinc finger protein 512B)

Gene set: MBD1
methyl-CpG binding domain protein 1. The protein encoded by this gene is a member of a family of nuclear proteins related by the presence of a methyl-CpG binding domain (MBD). These proteins are capable of binding specifically to methylated DNA, and some members can also repress transcription from methylated gene promoters. This protein contains multiple domains: MBD at the N-terminus that functions both in binding to methylated DNA and in protein interactions; several CXXC-type zinc finger domains that mediate binding to non-methylated CpG dinucleotides; transcriptional repression domain (TRD) at the C-terminus that is involved in transcription repression and in protein interactions. Numerous alternatively spliced transcript variants encoding different isoforms have been noted for this gene.[provided by RefSeq, Feb 2011] (NCBI Entrez Gene Database, 4152)
Link: http://www.ncbi.nlm.nih.gov/gene/4152
